Gene set: hsa-miR-618
Species: Homo sapiens
Database: Harmonizome dataset TargetScan Predicted Nonconserved microRNA Targets
Description: microRNA 618. microRNAs (miRNAs) are short (20-24 nt) non-coding RNAs that are involved in post-transcriptional regulation of gene expression in multicellular organisms by affecting both the stability and translation of mRNAs. miRNAs are transcribed by RNA polymerase II as part of capped and polyadenylated primary transcripts (pri-miRNAs) that can be either protein-coding or non-coding. The primary transcript is cleaved by the Drosha ribonuclease III enzyme to produce an approximately 70-nt stem-loop precursor miRNA (pre-miRNA), which is further cleaved by the cytoplasmic Dicer ribonuclease to generate the mature miRNA and antisense miRNA star (miRNA*) products. The mature miRNA is incorporated into a RNA-induced silencing complex (RISC), which recognizes target mRNAs through imperfect base pairing with the miRNA and most commonly results in translational inhibition or destabilization of the target mRNA. The RefSeq represents the predicted microRNA stem-loop. [provided by RefSeq, Sep 2009] (NCBI Entrez Gene Database, 693203)
Link: http://www.targetscan.org/cgi-bin/targetscan/vert_70/targetscan.cgi?mirg=hsa-miR-618
Set type: microRNA
Association: target gene-microRNA associations predicted using nonconserved miRNA seed sequences
Measurement: association by computational motif search

Genes (340):
KLHL8, GBP5, TRMT44, THAP5, PDYN, SLC5A12, SNX31, XYLB, SNX14, TANK, ZCCHC10, KRT12, CAVIN2, ZNF134, ESRP1, ELF1, TTC29, TRIM34, CRYZ, DPP8, ZNF117, IQUB, QPCT, PIGA, KLHL11,
MYO6, DLD, PPP2CA, ADGRF5, EDDM3B, ZNF273, PRAME, CAMKK1, BUB3, DVL3, RPS23, DENND4B, MRPL50, RGS18, ARG1, FEM1C, ARID5B, CCNI2, ATP6V1H, ZNF716, FXR1, GABRA4, NXT2, CA5B, PLSCR4,
GFM1, DNAJC6, GOLM2, PLA2R1, LHFPL6, MTFR1, CDC7, ERICH1, PAX3, PAX6, FMO2, CCDC112, NDUFC2, ALG14, SPPL2B, CDC5L, PDE11A, PHACTR2, TMEM254, TBCCD1, PHYH, TEX15, ZSCAN20, SLC25A24, XK,
PGBD1, TRIM5, LRRC8B, ZNF25, MFSD1, PKP2, IGLON5, ING3, ATXN1, IL7, FCMR, USP33, KPNA1, ALDH1A3, PROSER1, ITCH, FAM216B, C5orf24, DCHS2, PPP2R1B, SLC15A2, ETFBKMT, NUPR2, AKAP11, VCPIP1,
PHYHIPL, GTF3C6, VEZT, MAEL, ASB9, ITGB1BP1, PLCL1, DIAPH1, ACOX1, METTL8, IRF8, RMND5A, ZCCHC7, ZNF16, ACER2, ZNF195, ZFAND1, GFPT2, PCBD2, GALR1, PTPRC, DMXL2, MCMDC2, FCRLA, HMCN1,
RPL31, NOL4, HTR5A, IGFBP5, SLC5A7, MMS22L, ZCRB1, ESRRG, SEMA4D, CLIC5, LRAT, DYNC2LI1, FZD6, TRIM33, HDX, LEAP2, MYO1B, ANXA2R, SERPINB7, CYTL1, HNF4G, SLC4A4, LHFPL3, SNX19, SP4,
HAT1, HDAC9, ANGEL2, STX12, MED11, TMEM245, CTCF, LAMC2, PTPDC1, VTCN1, H2AJ, MED21, PRSS16, KRT10-AS1, AGTPBP1, C22orf39, ZNF423, RNF6, CCDC88A, RANBP2, KLF10, VPS41, RBM47, LRRC1, CA2,
WDR33, RPL23A, INPP4B, CDCA5, IRGQ, CCL26, WDR27, AICDA, DUSP22, LPAR4, TMSB4Y, TXK, TMPRSS12, NOG, GNB5, TMEM267, NEDD4, NCOR1, UGP2, ZNF319, LSM1, PKD1L1, GNA14, TMEM230, TUBGCP5,
CYP2C18, CCDC14, EPB41L4B, WEE2, CISD1, HLCS, LRP12, ATP6V1D, SEPTIN6, ZNF365, DVL2, NID2, CTSC, FBXL17, UBE2A, MRPS31, KLHL24, RHOU, PPP4R3A, SEC24B, ARL13B, SCN9A, TJP1, SULT1E1, GAD2,
B3GALNT2, SEMA3E, PPP2CB, RAD9B, PPM1N, NWD2, UGT3A1, VCF2, GJA9, PAG1, GCLC, PKHD1, SLC41A2, RNF146, DNAJC10, THEMIS, SLC25A46, ZNF302, MAPKAPK2, TAPT1, PANK4, CFAP57, ZNF660, AGO3, ZC3H14,
KDM5D, ELF5, SCML4, ENSA, STEAP2, TPM1, C8orf34, TTF2, NLGN4X, SDR42E1, SAT1, PDGFD, USP38, TLR7, RPAP3, ATP11C, ZNF493, ATL1, NFATC2IP, HK2, EXPH5, TRAPPC3L, MAGEB1, STXBP3, RAB11FIP2,
MTMR9, C1GALT1, ZFP28, CBLL1, LRATD2, CDH13, ZBTB1, MSN, B3GNT2, CRPPA, SENP2, LETMD1, HNRNPH3, MREG, ATXN10, EDDM3A, TRIM10, DMGDH, SYS1, ALDH7A1, MARK1, UNC119, DCAF12L1, HHIP, B3GALNT1,
RORC, ZFP37, SOAT1, FAM133A, SLC25A32, EFR3A, SLC35F3, TDP1, GRB10, FANCD2, KICS2, PPM1K, SCEL, MED23, MAGEF1, PAQR4, CTBP2, EFHB, MAPK9, PCDHGB7, LIMK2, CECR2, CLTA, THAP10, COX20,
MTRNR2L3, RCHY1, SNAP29, A2ML1, ZNF557, NAIP, FAM120AOS, TTPA, REDIC1, POLR2J, PIEZO1, MED1, IL17A, SCLT1, CTBS
